Disease: retinitis pigmentosa 11
Species: Rattus norvegicus
Database: Rat Genome Database disease ontology annotations
Description: A retinitis pigmentosa that has material basis in mutation in the PRPF31 gene on chromosome 19q13.
Identifier: DOID:0110408
Synonyms: PRPF31-related condition; PRPF31-RELATED DISORDERS; RP11
Parent terms: is a autosomal dominant disease; is a retinitis pigmentosa
Evidence codes: ISO sequence orthology; ISS sequence or structural similarity

Genes annotated directly (1):
- Prpf31 (pre-mRNA processing factor 31): ISO from CTD; ISO from OMIM; ISO from ClinVar PMID:11545739; 1 more
